Organism: Homo sapiens
Source: Enrichr library Jensen DISEASES
Set type: genes associated with a disease
Resource: http://diseases.jensenlab.org/

Genes (158):
ABCF1, ABHD16A, ADAD1, AGER, AGPAT1, AIF1, APOM, ASCL2, ATF6B, ATP6V1G2, BACH2, BAG6, BLTP1, BRD2, BTNL2, C1QTNF6, C2, C6orf15, C6orf47, CD226, CD69, CENPW, CFB, CLEC16A, COBL,
COL1A2, CSNK2B, CTLA4, CTRB1, CTSH, DDR1, DKFZP667F0711, DLL1, DNAH2, EFR3B, EHMT2, ERBB3, FCRL3, FGF4, FLOT1, FOSL2, GABBR1, GLIS3, GPANK1, GPSM3, GSDMB, H2BC15, H3C12, HLA-B, HLA-DMA,
HLA-DMB, HLA-DOA, HLA-DOB, HLA-DPA1, HLA-DPB1, HLA-DQA1, HLA-DQA2, HLA-DQB1, HLA-DQB2, HLA-DRA, HLA-DRB1, HLA-E, HORMAD2, HPSE2, HSPA1B, HSPA1L, IER3, IFIH1, IGF2, IKZF4, IL10, IL2, IL25, IL2RA, IL2RB,
IL7R, INS-IGF2, JAZF1, KCNK2, LMO7, LONRF2, LPAR3, LSM2, LST1, LTA, LY6G5B, LY6G5C, LY6G6C, LY6G6F, MADCAM1, MAS1L, MICA, MICB, MPIG6B, MSH5, MTMR3, MUC21, MUCL3, NAA25, NCOA1,
NCR3, NEU1, NFKBIL1, NOTCH4, NUPR1, OR12D3, OR2H1, OR2J2, OR5V1, PGM1, POLR1H, POU5F1, PPP1R18, PRKCQ, PRKD2, PRRC2A, PRRT1, PSMB8, PSMB9, PSORS1C1, PTPN2, PTPN22, RASGRP1, RBM17, RING1,
RNF39, RNF5, RNLS, RPP21, RSBN1, SH2B3, SIRPG, SKAP2, SKIC2, SLC44A4, SMARCE1, TAP1, TAP2, TCF19, TH, TNFRSF11B, TNP2, TNXB, TRIM26, TRIM31, TRIM39, TRIM40, TSBP1, TUBB, TYK2,
UBASH3A, UMOD, VARS2, VWA7, WHR1, ZNF311, ZNF438, ZPBP2

Set: Type 1 diabetes mellitus
